# glutathione transferase activity

Organism: Danio rerio
Source: Gene Ontology annotations
Aspect: molecular function
Evidence codes: IBA biological aspect of ancestor; IDA direct assay; IEA electronic annotation; ISS sequence or structural similarity

Catalysis of the reaction: RX + glutathione = an S-substituted glutathione + a halide anion + H+.

Genes annotated directly (8):
- alox5ap (arachidonate 5-lipoxygenase activating protein): enables, IBA
- gsta.2 (glutathione S-transferase, alpha tandem duplicate 2): enables, IDA PMID:25461745; IEA
- gstm.3 (glutathione S-transferase mu tandem duplicate 3): enables, IDA PMID:25461745; IEA; IBA
- gsto2 (glutathione S-transferase omega 2): enables, IDA PMID:25461745; IEA
- gstt1a (glutathione S-transferase theta 1a): enables, IDA PMID:25461745; IEA; IBA
- lancl1 (LanC antibiotic synthetase component C-like 1 (bacterial)): enables, IEA; ISS; IBA
- ltc4s (leukotriene C4 synthase): enables, IBA
- mgst1.2 (microsomal glutathione S-transferase 1.2): enables, IEA; IBA

Genes annotated directly: enables, IEA (5):
- gstt2 (glutathione S-transferase theta 2)
- gstk2 (glutathione S-transferase kappa 2)
- gstk1 (glutathione S-transferase kappa 1)
- ptges (prostaglandin E synthase)
- gsta.1 (glutathione S-transferase, alpha tandem duplicate 1)

Identifier: GO:0004364
Synonyms: glutathione conjugation reaction
Parent terms: is a transferase activity, transferring alkyl or aryl (other than methyl) groups
